Organism: Rattus norvegicus
Source: Gene Ontology annotations
Aspect: biological process
Evidence codes: IDA direct assay

Genes annotated directly (2):
- Ugt1a1 (UDP glucuronosyltransferase family 1 member A1): involved in, IDA PMID:16006569
- Ugt2b1 (UDP glucuronosyltransferase 2 family, polypeptide B1): involved in, IDA PMID:16006569

GO term: biphenyl catabolic process
The chemical reactions and pathways resulting in the breakdown of biphenyl, a toxic aromatic hydrocarbon used as a heat transfer agent, as a fungistat in packaging citrus fruits and in plant disease control. Biphenyl can be chlorinated with 1-10 chlorine molecules to form polychlorinated biphenyls (PCBs).
Identifier: GO:0070980
Synonyms: biphenyl breakdown; biphenyl catabolism; biphenyl degradation
Parent terms: is a biphenyl metabolic process; is a xenobiotic catabolic process
